Gene set: NOP1
Species: Saccharomyces cerevisiae
Database: YeastEnrichr library PPI Hubs BioGRID 2018
Set type: interaction partners of the named gene

Genes (186):
AAN1, ARD1, BCK1, BFR1, BMS1, BRE5, BUD22, CBC2, CBF5, CBR1, CDC28, CDC33, CEG1, CHD1, CIC1, CRM1, CSM1, CYC8, DBP3, DBP6, DBP7, DHH1, DHR2, DSN1, EFG1,
ELA1, EMP24, ENP1, ERB1, ESF1, ESF2, FAF1, FAP1, FIN1, FKH1, FRE3, FUN12, GAR1, GBP2, GIN4, GIS2, HCA4, HIT1, HMT1, HRK1, HSP104, HTA1, HTA2, IMP3, IMP4,
IRC20, KAP104, KRI1, KRR1, LRS4, MAK11, MAK21, MDM20, MMS22, MPP10, MPT5, MRD1, MSC7, MUD1, NAF1, NAM8, NAN1, NAT1, NCL1, NET1, NHP2, NOB1, NOC2, NOC4, NOG1,
NOP1, NOP10, NOP14, NOP15, NOP2, NOP56, NOP58, NOP7, NOP8, NOP9, NSR1, ORC1, OTU1, PAT1, PDE2, PDP3, PEX29, PEX30, PHO4, PIH1, PRP19, PRP4, PRP43, PSE1, PUF2,
PUF3, PUF6, PWP2, RAD4, RCL1, RCO1, REF2, RGL1, RLP24, RLP7, RMP1, RNT1, RPA135, RPA190, RPA43, RPF2, RPL12A, RPL1A, RPL7B, RPN10, RPN11, RPN3, RPS26B, RRN3, RRP15,
RRP36, RRP5, RRP7, RRP9, RSA1, RSA3, RTC1, RVB1, RVB2, SAM50, SAW1, SBP1, SCC4, SFA1, SFP1, SGN1, SGV1, SKI2, SKI8, SMN2, SNR128, SNR17A, SNR17B, SNU13, SOF1,
SPB1, SPB4, SPT2, SPT5, SRP40, SSB2, SSF1, SSQ1, SSU72, SWD2, TAF1, TAF6, THO1, TIF4631, TIF4632, TIF6, TMA64, TOM1, TPT1, TRM112, TRZ1, TSR1, UBP10, UBP3, UGP1,
URB1, URN1, UTP10, UTP18, UTP20, UTP22, UTP6, UTP7, UTP9, XRN1, YBT1
